GO term: D-serine ammonia-lyase activity
Species: Macaca mulatta
Database: Gene Ontology annotations
Description: Catalysis of the reaction: D-serine = pyruvate + NH4+.
Identifier: GO:0008721
Parent terms: is a ammonia-lyase activity
Aspect: molecular function
Evidence codes: IEA electronic annotation

Genes annotated directly (1):
- SRR (serine racemase): enables, IEA
